mir-466
Mus musculus, miEAA, miRBase Family precursor

microRNAs (16):
mmu-mir-466c-3, mmu-mir-466p, mmu-mir-466e, mmu-mir-466b-8, mmu-mir-466c-2, mmu-mir-466f-4, mmu-mir-466b-1, mmu-mir-466b-5, mmu-mir-466a, mmu-mir-466b-2, mmu-mir-466k, mmu-mir-466b-7, mmu-mir-466b-6, mmu-mir-466c-1, mmu-mir-466b-3, mmu-mir-466b-4
